Organism: Canis lupus familiaris
Source: Gene Ontology annotations
Aspect: biological process
Evidence codes: IBA biological aspect of ancestor; IEA electronic annotation

Genes annotated directly (4):
- INAVA (innate immunity activator): involved in, IEA
- JAG1 (jagged canonical Notch ligand 1): involved in, IEA
- NOD2 (nucleotide binding oligomerization domain containing 2): involved in, IBA; IEA
- NOTCH1 (notch receptor 1): involved in, IEA

Further genes annotated to more specific terms (5):
ARHGEF2, RIPK2, PTPN22, NOD1, TRIM41

GO term: response to muramyl dipeptide
Any process that results in a change in state or activity of an organism (in terms of movement, secretion, enzyme production, gene expression, etc.) as a result of a muramyl dipeptide stimulus. Muramyl dipeptide is derived from peptidoglycan.
Identifier: GO:0032495
Parent terms: is a response to nitrogen compound; is a response to oxygen-containing compound
Child terms with annotated genes: detection of muramyl dipeptide (1); cellular response to muramyl dipeptide (6)
